# 16740760-TableS1

Organism: Homo sapiens
Source: Harmonizome dataset GeneSigDB Published Gene Signatures
Set type: PubMedID
Association: gene-PubMedID associations by PubMedID of publication reporting gene signature
Measurement: association by data aggregation

Genes (809):
AASDH, ABCB10, ABCC5, ABCG1, ABHD17A, ABL2, ABRAXAS2, ACBD5, ACER3, ACTR1A, ACTR3, ACTR6, ADNP2, ADPRM, ADSS2, AGMAT, AGO3, AGPS, AGTRAP, AHCYL1, AKAP13, AKT1, AKT2, ALDH2, ALDH3B1,
ALG13, ANKRD17, AOC2, APOBEC3C, APPL1, ARB2A, ARF1, ARFGAP2, ARHGEF2, ARID1A, ARIH1, ARIH2, ARPC4-TTLL3, ARPP19, ASB8, ASPHD2, ASXL1, ASXL2, ATF7IP, ATG5, ATL2, ATP11B, ATP6V1D, ATP8B1, ATP8B2,
ATXN1, AVIL, AZI2, B4GALT6, BACH2, BAX, BBX, BCL2L11, BCLAF1, BICD2, BICRAL, BLM, BLOC1S6, BLTP1, BRD7, BROX, BRWD3, BSG, BUD13, C19orf12, C1orf162, C2orf68, C3AR1, C3orf62, CACNA1A,
CALR, CAMK1D, CAMKK2, CAPZA2, CBFA2T2, CBX6, CCAR2, CCDC125, CCDC88C, CCND3, CCSER2, CCZ1B, CD44, CD47, CD48, CD53, CD58, CDADC1, CDC123, CDC42SE2, CDC5L, CDK12, CEBPA, CELF1, CELF2,
CENATAC, CENPU, CEP57, CERT1, CHD2, CHD9, CHMP3, CHST11, CHST2, CHTOP, CHURC1, CIAO1, CITED2, CKLF, CLIP1, CMTM2, COL18A1, COMMD1, COQ2, CPNE3, CRTAP, CSDE1, CSNK1A1, CSTF2T, CSTF3,
CTDSP2, CTSB, CTSC, CTSD, CUL4A, CXCL6, CXCL8, CYB561D1, CYB5A, CYBB, CYP1B1, CYTIP, DCAF10, DCUN1D1, DDX19A, DEDD2, DENND10, DESI2, DGKA, DHFR, DHX36, DIAPH2, DIDO1, DIS3, DLEU2,
DMAC1, DNAJB14, DNAJC7, DPF2, DPH5, DPYD, DSTNP2, DTX4, DYNLL2, EBPL, EDEM3, EDF1, EEF1B2P3, EEIG1, EFHC1, EIF2S1, EIF2S3, EIF4A2, EIF4G1, EIF5, EIF5AL1, EIF5B, ELF1, ELL, ELOVL5,
EMB, EMD, ENGASE, ENO1, ENPP4, ENSA, EOLA2, EPB41L4A-AS1, EPC1, EPM2AIP1, EPOR, EPS15L1, ERAP1, ERGIC1, ERGIC2, ESF1, EWSR1, FAM107B, FAM120A, FAM120AOS, FAM133B, FAM174A, FAM220A, FAM221A, FAM30A,
FAR1, FAU, FBL, FBXO22, FBXO9, FBXW5, FCER1G, FCGR2B, FCMR, FCRL2, FCRLA, FGFR1OP2, FKBP15, FLNA, FLVCR1, FMNL1, FNIP1, FNTB, FOLR1, FOXN2, FRMD4B, FUNDC1, FXR1, FYB1, FZD9,
G2E3, GABARAPL1, GALNT1, GANAB, GARRE1, GART, GAS5, GAS7, GATAD2A, GATD3, GBE1, GCLM, GFOD3P, GGA2, GLIPR1, GLMN, GLUD1, GLUD2, GLYR1, GNAS, GNB1, GNG7, GOLIM4, GOSR1, GPBP1,
GPR18, GRIPAP1, GRK3, GSDMD, GZMH, GZMK, H1-10, H1-2, H2AC6, H2BC21, H3-3B, H4C8, HAUS6, HAVCR2, HCFC2, HCG18, HCG27, HERC2P9, HIF1AN, HIPK2, HIVEP2, HMGN4, HNRNPC, HNRNPL, HNRNPM,
HSP90AA1, HSP90B1, HSPA13, HYPK, IDS, IER3IP1, IFNAR2, IFNGR1, IFT20, IGFBP7, IKBIP, IKZF1, IL15, IL1A, IL24, IMPACT, INHBC, INO80D, INPP5A, INPP5F, INTS6, IP6K2, IQGAP1, IRAK3, IREB2,
IRF2BP2, IRF8, ISG20, ITGB2, ITPKB, JAZF1, KATNBL1, KBTBD6, KCMF1, KCTD12, KHDRBS1, KLF2, KLHDC3, KLHL24, KLHL6, KLHL7, KLHL9, KMT2C, KPNA3, KPNA6, KPNB1, KTN1, KYNU, LACTB2, LAIR1,
LDHA, LDLRAD3, LEPROTL1, LGALS3, LILRA2, LILRB1, LIN7C, LNPEP, LNPK, LONRF3, LPGAT1, LPXN, LRRC57, LRRFIP1, LSM12, LTB, LYPLA1, LYRM9, LYST, MACROH2A1, MAGT1, MAL, MALAT1, MAML2, MAN2A1,
MAP3K13, MAP3K2, MAP3K7CL, MAPK14, MARCHF1, MARCKS, MARS1, MASP2, MBD4, MBNL1, MCTP2, MDM4, MED14, MED19, METTL4, MEX3C, MFF, MLH3, MLX, MLXIP, MOB1A, MOSMO, MPRIP, MPZL1, MPZL3,
MR1, MRPS10, MRPS14, MRPS25, MRPS30, MRPS6, MS4A3, MS4A4A, MS4A7, MTCH1, MTDH, MTERF4, MTHFS, NAA10, NBEAL1, NBN, NBPF20, NCKAP1L, NCOA4, NDUFS1, NEAT1, NELL2, NEMF, NFATC1, NFKBIZ,
NFYA, NINJ1, NISCH, NKG7, NKTR, NMD3, NMT2, NNT, NOL9, NOP53, NOSIP, NQO2, NRIP1, NSD3, NUCKS1, NUDT5, NXT2, OCIAD2, OFD1, OGA, OGT, OSBPL2, OSER1, OST4, OTUD6B,
P2RX5, P4HB, PABPN1, PARP4P2, PCMTD1, PCNA, PDAP1, PDCD4, PDE7A, PDIA3, PDLIM5, PEX16, PGGT1B, PHACTR2, PHAX, PHC3, PHF1, PHF20, PHF3, PIAS1, PIGL, PIK3R1, PITPNC1, PKM, PLA2G4A,
PLA2G4B, PLSCR1, PM20D2, PML, PNISR, POLR2M, PPFIA1, PPHLN1, PPIF, PPP2CA, PPP2R5C, PPTC7, PRDX3, PREP, PRF1, PRKAR1A, PRMT2, PRNP, PRPF3, PRPF40A, PRPS2, PRPSAP2, PRUNE1, PRXL2A, PSENEN,
PSME4, PTCD3, PTGER2, PTP4A2, PTPN22, PTPRC, PTPRE, PUM1, QRSL1, RAB10, RAB14, RAB27A, RABGAP1L, RAD21, RAD23B, RAD50, RALGPS2, RAP2A, RASA2, RASEF, RASGRF2, RASGRP2, RBM12B, RBM33, RBM4,
RBMS1, RECQL, RERE, RFXANK, RHBDD1, RHOH, RHOQ, RIF1, RIGI, RING1, RIOK3, RIPK1, RIPK2, RMDN1, RNF216, RNH1, RNPC3, RNU7-1, RO60, RPA1, RPGRIP1, RPL10A, RPL13, RPL13A, RPL14,
RPL15, RPL18A, RPL19, RPL22, RPL24, RPL28, RPL29, RPL3, RPL34, RPL35, RPL35A, RPL36, RPL37, RPL37A, RPL38, RPL4, RPL9P7, RPLP0, RPLP2, RPS10, RPS11, RPS13, RPS15, RPS16, RPS17,
RPS18, RPS20, RPS21, RPS24, RPS25, RPS27, RPS3, RPS3A, RPS4X, RPS5, RPS6, RPS6KA5, RPS6KC1, RPS7, RSBN1, RSF1, RUBCNL, RUNX3, SAE1, SAFB, SAMD4B, SAMHD1, SAP30, SAP30BP, SART1,
SART3, SATB1, SCAF11, SCAMP1, SCAMP2, SCAP, SCARB2, SCFD2, SCP2, SDE2, SDF4, SDHC, SEC24A, SECISBP2, SELENOH, SENP1, SEPTIN2, SEPTIN6, SERINC3, SERINC4, SERTAD2, SESTD1, SF3A1, SF3B1, SFI1,
SGK1, SGMS2, SH2D1A, SIAH1, SIK3, SIN3A, SKAP1, SKI, SLC16A6, SLC1A4, SLC25A13, SLC25A36, SLC25A37, SLC25A40, SLC26A2, SLC44A1, SLC7A6, SMAD5, SMAD7, SMARCA2, SMARCC1, SMARCC2, SMC3, SMG1, SNHG8,
SNN, SNORA50C, SNORA70, SNORA7A, SNORD22, SNORD34, SNORD35A, SNORD36A, SNORD50B, SNORD60, SNORD68, SNORD80, SNORD83A, SNORD83B, SNRNP200, SNRNP48, SNTB2, SNX13, SNX16, SOCS2, SOS1, SP110, SPATA2, SPATA2L, SPI1,
SPIN4, SRP19, SRP72, SRSF11, SRSF4, SRSF6, SRSF8, SS18L2, SSH1, SSR4, SSU72, SSX2IP, ST13, ST3GAL1, ST8SIA4, STAT3, STK4, STRBP, STRN, STRN3, STX17, STX7, STXBP3, SUGT1, SUPT20H,
SURF1, SUZ12, SYS1, TAF15, TAGAP, TAPBP, TAPBPL, TBC1D8, TBL1XR1, TBP, TCF7L2, TEFM, TENT4A, TGFB1, TGFBR2, TGOLN2, THAP6, THUMPD3, TIPRL, TLE4, TM2D3, TM9SF4, TMC8, TMCC3, TMED5,
TMED7, TMED8, TMEM106B, TMEM107, TMEM243, TMEM268, TMEM33, TMEM41B, TMEM63A, TMOD3, TMPO, TMX1, TNFAIP2, TNFSF13, TNKS, TNKS2, TNNI3K, TNPO1, TNPO3, TNRC6B, TOB1, TOP1, TOX4, TPM4, TPP1,
TRAF5, TRAF7, TRAK2, TRAPPC2, TRIM38, TRIM56, TSNAX, TSPAN3, TSPAN31, TSR3, TTC17, TTC33, TTF1, TUBB4B, TUBD1, TUBGCP3, TUG1, TYMS, UACA, UBA52, UBA6, UBE2B, UBE2W, UBQLN2, UBXN4,
UBXN7, UGCG, UHMK1, USP1, USP16, USP36, USP42, USP47, USP7, UST, VAMP1, VASP, VTA1, VWA8, WASHC4, WDR20, WDR33, WDR41, WIPF2, WIPI2, XPO7, XRCC4, YEATS4, YLPM1, YWHAE,
YY1, ZC3H6, ZC3H7A, ZDHHC5, ZER1, ZFAND2A, ZFAND3, ZFAS1, ZFYVE16, ZMAT3, ZNF133, ZNF148, ZNF230, ZNF253, ZNF274, ZNF319, ZNF398, ZNF431, ZNF487, ZNF493, ZNF506, ZNF544, ZNF562, ZNF638, ZNF641,
ZNF763, ZNF767P, ZNF780B, ZNF791, ZNF875, ZNF879, ZSCAN16, ZSCAN26, ZYG11B

Study: PMID:16740760
Link: http://genesigdb.org/genesigdb/signaturedetail.jsp?signatureId=16740760-TableS1
